Organism: Mus musculus
Source: Mouse Genome Informatics, Mammalian Phenotype annotations of single-gene genotypes

Genes whose perturbation gives this phenotype (7):
- Axin1 (axin 1): Axin1<Fu-Tg1>/Axin1<Fu-Tg1> PMID:9230313
- Brca1 (breast cancer 1, early onset): Brca1<tm1Cxd>/Brca1<tm1Cxd> PMID:9872327
- Epha2 (Eph receptor A2): Epha2<Gt(ROSABetageo)CN3Yiw>/Epha2<Gt(ROSABetageo)CN3Yiw> PMID:11287184
- Hira (histone cell cycle regulator): Hira<tm1Pjs>/Hira<tm1Pjs> PMID:11884616
- Otx2 (orthodenticle homeobox 2): Otx2<tm1Sla>/Otx2<tm1Sla> PMID:8565836
- Ptpn11 (protein tyrosine phosphatase, non-receptor type 11): Ptpn11<tm1Paw>/Ptpn11<tm1Paw> PMID:9171349
- T (brachyury, T-box transcription factor T): T<Wis>/T<Wis> PMID:12140191

Further genes annotated to more specific terms (14):
Kat2a Lhx1 Drap1 Poglut1 Pitx2 Tcf7l1 Fgfr1 Epb41l5 Foxa2 Dync2li1 Foxh1 Prkar1a Ppp1r35 Plpp3

Phenotype: abnormal axial mesoderm morphology
failure or abnormality in the formation of part of the middle of the three primary germ layers of the embryo which includes the prechordal mesoderm and the chordamesoderm and gives rise to the prechordal plate and to the notochord
Identifier: MP:0001684
Parent terms: is a abnormal mesoderm morphology
Child terms with annotated genes: abnormal chordamesoderm morphology (5); decreased axial mesoderm size (4); increased axial mesoderm size (4); abnormal prechordal mesoderm morphology (3)
